Organism: Mus musculus
Source: Gene Ontology annotations
Aspect: biological process
Evidence codes: ISO sequence orthology; ISS sequence or structural similarity

Genes annotated directly (1):
- Atp5if1 (ATP synthase inhibitory factor subunit 1): involved in, ISS; ISO

GO term: negative regulation of mitochondrial ATP synthesis coupled proton transport
Any process that stops, prevents or reduces the frequency, rate or extent of mitochondrial ATP synthesis coupled proton transport.
Identifier: GO:1905707
Parent terms: is a regulation of mitochondrial ATP synthesis coupled proton transport; is a negative regulation of ATP biosynthetic process
Regulates: negatively regulates proton motive force-driven mitochondrial ATP synthesis
